Organism: Homo sapiens
Source: Alliance of Genome Resources disease annotations
Evidence codes: IEA electronic annotation

Associated genes (1):
- CIROZ (ciliated left-right organizer protein containing ZP-N domains): implicated via orthology, IEA based on Ciroz (Mmu)

Further genes annotated to more specific terms (15):
AP1B1 CCDC39 DAW1 DNAAF3 DNAH11 DNAH5 DNAI1 DNAI2 DRC1 FOXJ1 MBL2 ODAD2 ODAD3 SLIT2 ZIC3

Disease: dextrocardia
A congenital defect in which the heart is located on the right side of the THORAX instead of on the left side (levocardia, the normal position). When dextrocardia is accompanied with inverted HEART ATRIA, a right-sided STOMACH, and a left-sided LIVER, the combination is called dextrocardia with SITUS INVERSUS. Dextrocardia may adversely affect other thoracic organs.
Identifier: DOID:9565
Synonyms: Dextrocardias; heart predominantly in right hemithorax
Parent terms: is a congenital heart disease
Child terms with annotated genes: Kartagener syndrome (15); visceral heterotaxy 1 (1)
